# thyroid gland disease

Organism: Drosophila melanogaster
Source: Alliance of Genome Resources disease annotations
Evidence codes: IEA electronic annotation

An endocrine system disease that is located in the thyroid.

Associated genes (21):
- Cdk1 (Cyclin-dependent kinase 1): marker via orthology, IEA based on Cdk1 (Rno)
- Cht10 (Chitinase 10): marker via orthology, IEA based on CHI3L1 (Hsa)
- Cht7 (Chitinase 7): marker via orthology, IEA based on CHI3L1 (Hsa)
- Cht9 (Chitinase 9): marker via orthology, IEA based on CHI3L1 (Hsa)
- Epac (Exchange protein directly activated by cAMP): marker via orthology, IEA based on RAPGEF3 (Hsa)
- Golgin84 (Golgin-84): implicated via orthology, IEA based on GOLGA5 (Hsa)
- Idgf1 (Imaginal disc growth factor 1): marker via orthology, IEA based on CHI3L1 (Hsa)
- Idgf2 (Imaginal disc growth factor 2): marker via orthology, IEA based on CHI3L1 (Hsa)
- Idgf3 (Imaginal disc growth factor 3): marker via orthology, IEA based on CHI3L1 (Hsa)
- Idgf4 (Imaginal disc growth factor 4): marker via orthology, IEA based on CHI3L1 (Hsa)
- Idgf5 (Imaginal disc growth factor 5): marker via orthology, IEA based on CHI3L1 (Hsa)
- Idgf6 (Imaginal disc growth factor 6): marker via orthology, IEA based on CHI3L1 (Hsa)
- lic (licorne): marker via orthology, IEA based on MAP2K3 (Hsa)
- Mipp1 (Multiple inositol polyphosphate phosphatase 1): implicated via orthology, IEA based on MINPP1 (Hsa)
- Mipp2 (Multiple inositol polyphosphate phosphatase 2): implicated via orthology, IEA based on MINPP1 (Hsa)
- Pten (Phosphatase and tensin homolog): implicated via orthology, IEA based on PTEN (Hsa) | marker via orthology, IEA based on PTEN (Hsa)
- Raf (Raf oncogene): implicated via orthology, IEA based on BRAF (Hsa)
- RapGAP1 (Rap GTPase activating protein 1): marker via orthology, IEA based on RAP1GAP (Hsa)
- Sbp2 (SECIS-binding protein 2): implicated via orthology, IEA based on SECISBP2 (Hsa)
- Sod2 (Superoxide dismutase 2 (Mn)): implicated via orthology, IEA based on SOD2 (Hsa)
- wb (wing blister): marker via orthology, IEA based on Lama2 (Rno)

Further genes annotated to more specific terms (168):
Actbeta, AnxB10, AnxB11, AnxB9, Appl, arm, Arpc5, ATPsynD, ATPsynO, bmm, bumpel, CAH1, CAH3, Cat, CatB, cd, Cdk5alpha, CG11779, CG14740, CG2187, CG30016, CG31262, CG31668, CG32409, CG32669,
CG33124, CG34355, CG34448, CG43366, CG5687, CG7140, CG7560, CG7724, CG7766, CG7882, CG8064, CG8888, chico, CRMP, CtsL1, CtsL4, CycD, Cyp312a1, Cyp4ad1, Cyp4d1, Cyp4d2, Cyp4g1, Cyp4p1, daw, Dcp-1,
Dcr-1, Decay, dob, DPCoAC, Drice, Duox, E(z), ebi, Eip75B, enok, ETHR, Fas2, Fkbp12, fne, FoxP, fs(1)h, futsch, Gel, glob1, Glut1, Gprk1, grn, hh, hiw, Ho,
Hr96, Hsp60A, Hsp60B, Hsp60C, Hsp60D, InR, Iyd, kay, kdn, knk, kumpel, Lgr1, Lkb1, lmd, Mcm7, mfr, mgl, Mhc, Mo25, mol, mt:ATPase6, mt:Cyt-b, mt:ND3, Myc, myo,
mys, ND-B16.6, Nos, Nrg, Octbeta2R, Octbeta3R, Ogg1, p53, Pal1, Pal2, pan, Pbgs, Pc, PCNA, PCNA2, Pka-R1, Plod, Prestin, Prosbeta1, Ptp10D, Ptp4E, Ptx1, Pvr, qua, Ras85D,
Ret, rl, rumpel, run, RunxA, RunxB, salt, scro, SERCA, shg, SLC5A11, Smvt, Sod1, Sod3, Spn28Dc, Spn85F, spo, spok, sr, srl, stumps, sut2, sv, tai, tau,
tefu, Tm2, Toll-9, Tom70, trr, Ubr1, Ugt302K1, Ugt49B1, Ugt49B2, unc-104, usp, Vha16-1, Vha16-2, Vha16-3, Vha16-4, Vha16-5, XRCC1, Zw

Identifier: DOID:50
Synonyms: Thyroid Disease; Thyroid Diseases
Parent terms: is a endocrine system disease
Child terms with annotated genes: goiter (21); hypothyroidism (101); hyperthyroxinemia (2); euthyroid sick syndrome (1); thyroiditis (12); hyperthyroidism (45); thyroid malformation (1); Thyroid Neoplasms (43)
